GO term: positive regulation of GTP binding
Species: Canis lupus familiaris
Database: Gene Ontology annotations
Description: Any process that activates or increases the frequency, rate or extent of GTP binding.
Identifier: GO:1904426
Synonyms: up regulation of GTP binding; up-regulation of GTP binding; upregulation of GTP binding
Parent terms: is a positive regulation of binding
Aspect: biological process
Evidence codes: ISS sequence or structural similarity

Genes annotated directly (1):
- CLN5 (CLN5 intracellular trafficking protein): involved in, ISS
